ZNF549 (zinc finger protein 549)
Homo sapiens, ChEA3 tissue library, cervix

Content: genes co-expressed with the factor in samples of this tissue

Co-expressed genes (300):
ZNF814, PARP8, CH17-472G23.2, ZNF426, C12orf76, ACOT11, ZNF571, ZNF611, F2RL3, KCNK6, CACNB4, RRP8, CYB5R4, CFAP221, IQCC, ZNF788P, PCDHB13, CFAP92, ZNF701, RPL7AP6, ZNF544, RP11-646I6.3, NMNAT1, ZNF394, RP11-381O7.3,
RPL21P121, SPRYD4, PLEKHD1, ADAT1, KCNB1, WNT2B, AC010522.1, GPN2, DIS3L2, ZNF347, STPG4, PHYKPL, FAM86B3P, ZNF597, USP49, MYRF, CTC-281F24.3, GPATCH2L, TCF7, UTS2B, WHAMMP3, P2RX5-TAX1BP3, SLC35E3, ZSCAN25, VMA12,
CHRNG, MED28, ZNF614, C20orf144, ZNF382, TMEM192, MOCS3, SCAND2P, CCSER1, RP11-551L14.4, NPAP1, APOL4, SRARP, GMEB1, AL365181.1, SPEF2, PTPRVP, LLPH, AP000662.9, KIAA1614, MAGI2, RP11-286N22.8, ZNF649, HAPSTR1, CAPS2,
SYS1, ERVFRD-1, TTC34, MYT1L, SPDYE1, KIAA2012, AKR1B15, RP11-744K17.8, OR7D2, ANKRD20A19P, FAM47E, WTIP, BTBD18, ZSCAN16, POLR2J3, ZC3H10, ZNF774, ZNF586, RP11-244E17.1, KLB, SLA2, ZNF79, FRRS1L, CAND2, RP11-1017G21.3,
RP11-109P14.8, ALG11, A1BG, ZNF773, ARL10, RP11-465B22.3, PLEKHM3, TTLL9, EPC1, MLLT11, RP11-203M5.6, IRF1, AFG2A, DYNAP, HSD17B2, IGFL4, LEAP2, TOGARAM2, RP11-10O17.1, GSTM2, RP1-128O3.5, ZNF563, TMEM212, BEST1, SLC10A1,
HYPK, ZNF385C, TRIM73, MACROD2, CENPBD1P, CTC-571O20.1, PMM2, OLA1P3, ERVK3-1, TPH2, RPL7AP65, SRGAP2, RP11-644F5.10, SHISAL2A, LHFPL5, ZNF383, RP11-308D16.2, TMEM236, RP1-261D10.1, DNAAF1, STK4, SPDYE6, GOLGA8R, AMT, FABP7,
ZNF776, PDE4DIP, ZNF596, RILPL2, PKD2L2, KLF4P1, ATP6V0E1P1, CLN5, ZNF445, FMO5, ZNF530, ANKLE1, MRPL53P1, OPRD1, WHAMMP2, RASGRP1, PDE12, ITGA10, BPIFB9P, KRT18P31, NSUN6, FAM149B1, EPB41L4A, NUP210L, RPP14,
ZNF785, RP11-9J18.1, GTF2IP12, EIF2B2, LINC00680, MYL6BP1, VPS53, NEGR1, HPR, OAZ3, TTC7B, GSTO2, CEP68, GTF2IP7, NAV3, NME6, RGMA, ZNF766, SLC27A1, AC010642.2, GLB1L3, SH2D2A, RPS20P21, PIPOX, CARINH,
TUBB1, MMAA, ZNF19, KCNJ18, ZNF431, GPR155, RPS16P5, ELF2, RP11-63K6.1, DNTTIP2, CUBN, TMED6, CTC-308K20.4, ZNF791, H4C15, CA14, RP11-333E13.2, AC007326.1, STK33, DNAL1, ZNF470, NOTCH2NLA, ESCO2, RRN3P1, AL645728.1,
TNR, TEX9, RP11-474L11.5, ITGAE, RP11-484L7.2, ERN2, DCDC1, ZNF599, GPR162, PAAF1, ZNF620, GABPB1, RP11-5P18.1, GGCX, PABPC1P1, SRGAP1, RP13-488H8.1, TPM3P9, KLRD1, TESPA1, TPTE2P2, EVI5, SPDYE2, MYOM3, MRNIP,
RP11-757C15.4, GARIN4, RP11-526A4.1, POLR1HASP, RP11-65N13.6, NRIP2, SEBOX, ZNF717, NBPF3, CCDC148, AC073063.10, UNC80, MTND1P9, ZNF626, TECPR2, MX2, KIRREL3, CPT2, ANXA13, DNAJC7, CCDC144A, MTO1, CDKL5, IZUMO1, CYCSP2,
SERPINA10, ZNF7, ERVW-1, CHRNB2, DLEU1, RP11-745A24.1, TRMT44, CATSPERB, HLA-L, PTGDR2, ZMYND19P1, DPY19L2P2, TRMT10B, ZKSCAN5, RAB3IP, KLF8, RBM4, EGR1, TMEM140, CHTOP, RP11-834C11.7, DIPK2B, MED9, METTL6, RP11-167N24.3
